# imidazolonepropionase activity

Organism: Gallus gallus
Source: Gene Ontology annotations
Aspect: molecular function
Evidence codes: IBA biological aspect of ancestor; IEA electronic annotation

Catalysis of the reaction: (S)-3-(4-oxo-4,5-dihydro-1H-imidazol-5-yl)propanoic acid + H2O = N-formimidoyl-L-glutamate + H+.

Genes annotated directly (1):
- AMDHD1 (amidohydrolase domain containing 1): enables, IEA; IBA

Identifier: GO:0050480
Parent terms: is a hydrolase activity, acting on carbon-nitrogen (but not peptide) bonds, in cyclic amides
